Organism: Mus musculus
Source: Alliance of Genome Resources disease annotations
Evidence codes: IEA electronic annotation; TAS traceable author statement

Associated genes (1):
- Egr2 (early growth response 2): implicated, TAS (Egr2<tm2Jmi>) PMID:19244508; TAS (Egr2<tm1Jmi>) PMID:15695336 | implicated via orthology, IEA based on EGR2 (Hsa)

Disease: congenital hypomyelinating neuropathy 1
A congenital hypomyelinating neuropathy that has material basis in homozygous or heterozygous mutation in the EGR2 gene on chromosome 10q21.
Identifier: DOID:0110195
Synonyms: Charcot-Marie-Tooth disease, demyelinating, type 4E; Charcot-Marie-Tooth disease type 4E; Charcot-Marie-Tooth Neuropathy, Type 4e; CHN1; CMT4E; Hypomyelination, severe congenital
Parent terms: is a Charcot-Marie-Tooth disease type 4; is a autosomal dominant disease; is a autosomal recessive disease; is a congenital hypomyelinating neuropathy
